# protein dephosphorylation (GO:0006470)

Organism: Drosophila melanogaster
Source: FlyEnrichr library GO Biological Process 2018
Set type: genes annotated to a Gene Ontology biological process

Genes (107):
- Pp1-Y1 (Protein phosphatase 1, Y-linked 1)
- CG17598 (uncharacterized protein)
- hzg (herzog)
- Sur-8 (Sur-8)
- CG32568 (uncharacterized protein)
- CG5567 (uncharacterized protein)
- CG15035 (uncharacterized protein)
- Ptp52F (Protein tyrosine phosphatase 52F)
- MKP-4 (MAPK Phosphatase 4)
- Ssu72 (Ssu72 CTD phosphatase)
- alph (alphabet)
- mRNA-cap (mRNA-capping-enzyme)
- twe (twine)
- Ptpmeg2 (Protein tyrosine phosphatase Meg2)
- CG10089 (uncharacterized protein)
- CanB2 (Calcineurin B2)
- CanB (Calcineurin B)
- Ppm1 (Ppm1)
- CG18662 (uncharacterized protein)
- Mtmr6 (Myotubularin related protein 6)
- Pp1alpha-96A (Protein phosphatase 1alpha at 96A)
- CanA1 (Calcineurin A1)
- CG7378 (uncharacterized protein)
- wdb (widerborst)
- mtm (myotubularin)
- Lar (Leukocyte-antigen-related-like)
- Mkp3 (Mitogen-activated protein kinase phosphatase 3)
- Pgam5-2 (Phosphoglycerate mutase 5-2)
- rdgC (retinal degeneration C)
- Pp2A-29B (Protein phosphatase 2A at 29B)
- Ublcp1 (Ubiquitin-like domain-containing C-terminal domain phosphatase 1)
- Ptp4E (Protein tyrosine phosphatase 4E)
- CG11291 (uncharacterized protein)
- CG11597 (uncharacterized protein)
- CG17746 (uncharacterized protein)
- CG4733 (uncharacterized protein)
- Ptpmeg (Protein tyrosine phosphatase Meg)
- Nil (Nilkantha)
- ttm2 (tiny tim 2)
- CG42327 (uncharacterized protein)
- PpD6 (Protein phosphatase D6)
- CG5577 (uncharacterized protein)
- CG12078 (uncharacterized protein)
- CG3632 (uncharacterized protein)
- CG7115 (uncharacterized protein)
- fig (fos intronic gene)
- Ptp69D (Protein tyrosine phosphatase 69D)
- mts (microtubule star)
- PpD3 (Protein phosphatase D3)
- CG14297 (uncharacterized protein)
- CG15528 (uncharacterized protein)
- flw (flapwing)
- csw (corkscrew)
- IA-2 (IA-2 protein tyrosine phosphatase)
- PpY-55A (Protein phosphatase Y at 55A)
- CG32487 (uncharacterized protein)
- CG15739 (uncharacterized protein)
- Cdc14 (Cell division cycle 14)
- Fcp1 (TFIIF-interacting CTD phosphatase)
- ssh (slingshot)
- Pdp (Pyruvate dehydrogenase phosphatase)
- CG13197 (uncharacterized protein)
- Pp4-19C (Protein phosphatase 19C)
- ttm50 (tiny tim 50)
- Dd (Dullard)
- Phlpp (PH domain leucine-rich repeat protein phosphatase)
- CG2680 (uncharacterized protein)
- ttm3 (tiny tim 3)
- Pp1-Y2 (Protein phosphatase 1, Y-linked 2)
- PpD5 (Protein phosphatase D5)
- Pten (Phosphatase and tensin homolog)
- tws (twins)
- Pp1-87B (Protein phosphatase 1 at 87B)
- PRL-1 (PRL-1 phosphatase)
- eya (eyes absent)
- janA (janus A)
- CG10376 (uncharacterized protein)
- ocn (ocnus)
- CG10352 (uncharacterized protein)
- CanA-14F (Calcineurin A at 14F)
- Pp2C1 (Protein phosphatase 2C)
- Pp2B-14D (Protein phosphatase 2B at 14D)
- CG34183 (uncharacterized protein)
- puc (puckered)
- Ptp99A (Protein tyrosine phosphatase 99A)
- Pp1-13C (Protein phosphatase 1 at 13C)
- wrd (well-rounded)
- Mkp (MAP kinase-specific phosphatase)
- PTP-ER (Protein tyrosine phosphatase-ERK/Enhancer of Ras1)
- PPP4R2r (Protein phosphatase 4 regulatory subunit 2-related protein)
- Ptp10D (Protein tyrosine phosphatase 10D)
- CG10417 (uncharacterized protein)
- janB (janus B)
- stg (string)
- Mppe (Metallophosphoesterase)
- Argp (Arginine phosphatase)
- PpV (Protein phosphatase V)
- CG8584 (uncharacterized protein)
- Ptp36E (Protein tyrosine phosphatase 36E)
- primo-2 (primo-2)
- PpN58A (Protein phosphatase N at 58A)
- CG32488 (uncharacterized protein)
- primo-1 (primo-1)
- Pgam5 (Phosphoglycerate mutase 5)
- Ptp61F (Protein tyrosine phosphatase 61F)
- CG12091 (uncharacterized protein)
- PTPMT1 (Protein tyrosine phosphatase, mitochondrial 1)
